HMDB Metabolites of Enzymes
Organism: Homo sapiens
Source: Harmonizome
Biomolecular interactions between metabolites and proteins, such as processing enzymes, curated from literature

2-Hydroxybutyric acid: DLD, LDHA, LDHAL6A, LDHAL6B, LDHB, LDHC
  A hydroxybutyric acid having a single hydroxyl group located at position 2; urinary secretion of 2-hydroxybutyric acid is increased with alcohol ingestion or vigorous physical exercise and is associated with lactic acidosis and ketoacidosis in humans and diabetes in animals. (Chemical Entities of Biological Interest Ontology, CHEBI_1148)
Carboplatin: SLC31A1, SLC31A2, XDH
  A platinum coordination entity with cis square-planar geometry in which platinum(II) is coordinated to two ammonia ligands and a bidentate cyclobutane-1,1-dicarboxylate ligand. (Chemical Entities of Biological Interest Ontology, CHEBI_31355)
CDP-DG(18:0/18:1(9Z)): CDIPT, CDS1, CDS2, PGS1
Pefloxacin: CYP1A2, TOP2A
Anagrelide: CYP1A2, PDE3A
  A 1,5-dihydroimidazo[2,1-]quinazoline having an oxo substituent at the 2-position and chloro substituents at the 6- and 7-positions. (Chemical Entities of Biological Interest Ontology, CHEBI_142290)
Deoxyribose: RBKS
Fulvestrant: CYP3A4, ESR1
Prenyl benzoate: COQ2
Drotaverine: CACNA1C, PDE4A
Udenafil: CYP3A4, CYP3A5, PDE5A
Vanillylmandelic acid: ALDH1A3, ALDH3A1, ALDH3B1, ALDH3B2, COMT
  An aromatic ether that is the 3-O-methyl ether of 3,4-dihydroxymandelic acid. (Chemical Entities of Biological Interest Ontology, CHEBI_20106)
Telithromycin: CYP1A2, CYP2D6, CYP3A4, CYP3A5, CYP3A7
N-Acetylleucine: GLYAT, GLYATL1, GLYATL2
Oxytetracycline: SLC22A11, SLC22A6, SLC22A7
  A tetracycline used for treatment of infections caused by a variety of Gram positive and Gram negative microorganisms including Mycoplasma pneumoniae, Pasteurella pestis, Escherichia coli, Haemophilus influenzae (respiratory infections), and Diplococcus pneumoniae. (Chemical Entities of Biological Interest Ontology, CHEBI_27701)
LysoPE(22:2(13Z,16Z)/0:0): ENPP2
Raffinose: GLA
  A trisaccharide composed of alpha-D-galactopyranose, alpha-D-glucopyranose and beta-D-fructofuranose joined in sequence by 1->6 and 1<->2 glycosidic linkages, respectively. (Chemical Entities of Biological Interest Ontology, CHEBI_16634)
(S)-3-Hydroxybutyric acid: ADHFE1, BDH2
  The S-enantiomer of 3-hydroxybutyric acid; a normal human metabolite, that has been found elevated in geriatric patients remitting from depression. (Chemical Entities of Biological Interest Ontology, CHEBI_17290)
Betamethasone: ABCB1, CYP19A1, CYP3A4
  A glucocorticoid that has formula C22H29FO5. (Chemical Entities of Biological Interest Ontology, CHEBI_3077)
Oxymetazoline: ADRA1A, ADRA2A
Hypusine: EIF5A, EIF5A2, EIF5AL1
  An L-lysine derivative that is L-lysine bearing A (2R)-4-amino-2-hydroxybutyl substituent at position N6. (Chemical Entities of Biological Interest Ontology, CHEBI_21858)
Methyltestosterone: AR, CYP19A1, CYP2B6, CYP3A4, SLCO1A2
  A 17beta-hydroxy steroid that is testosterone bearing a methyl group at the 17alpha position. (Chemical Entities of Biological Interest Ontology, CHEBI_27436)
Hexane: GLTP, PRSS1
  An unbranched alkane containing six carbon atoms. (Chemical Entities of Biological Interest Ontology, CHEBI_29021)
Palmitoleic acid: OLAH
  A hexadecenoic acid with a cis-double bond at position C-9. (Chemical Entities of Biological Interest Ontology, CHEBI_28716)
Argatroban: CYP3A4, CYP3A5
  An alpha-N-substituted L-arginine that has formula C23H36N6O5S. (Chemical Entities of Biological Interest Ontology, CHEBI_48720)
Uroporphyrinogen I: UROD, UROS
  An uroporphyrinogen that has formula C40H44N4O16. (Chemical Entities of Biological Interest Ontology, CHEBI_28766)
Meclofenamic acid: ALOX5, PTGS1, PTGS2, SLC22A6, SLCO1C1
  An aminobenzoic acid that is anthranilic acid in which one of the hydrogens attached to the nitrogen is replaced by a 2,6-dichloro-3-methylphenyl group. A non-steroidal anti-inflammatory drug, it is used as the sodium salt for the treatment of dysmenorrhoea (painful periods), osteoarthritis and rheumatoid arthritis. (Chemical Entities of Biological Interest Ontology, CHEBI_6710)
Aflatoxin B1 dialcohol: AKR7A2, AKR7A3, AKR7L
Trihexyphenidyl: CHRM1, CHRM2, CHRM3, CHRM4, CHRM5
Acetyldigitoxin: ATP1A1
Heme O: COX10, COX15
  A heme that has formula C49H58FeN4O5. (Chemical Entities of Biological Interest Ontology, CHEBI_24480)
